microRNA set: cardiolipin acyl-chain remodeling (GO:0035965)
Species: Mus musculus
Database: miEAA, GO Annotations indirect mature

microRNAs (3):
mmu-miR-324-3p, mmu-miR-669h-3p, mmu-miR-669k-3p
